# Regulation of Mitotic Cell Cycle (GO:0007346)

Organism: Homo sapiens
Source: Enrichr library GO Biological Process 2026
Set type: genes annotated to a Gene Ontology biological process
Resource: http://www.geneontology.org/

Genes (131):
ANAPC16, AFAP1L2, SMOC2, MEIS2, TTLL12, NEK9, MAD2L1, FBXO43, RPS6KB1, PML, FZR1, MKI67, BTG3, CDC26, MAEA, TTL, RGCC, NEK2, DAPK3, ANAPC2, FOXC1, RBX1, TRIM35, CDK5RAP3, ASNS,
GAS1, PLK1, DUSP3, ANAPC13, RCC1, PIM1, CUL1, CDC27, RNF40, L3MBTL1, INTS13, FOXA1, MASTL, TP73, ANAPC5, KIF20B, PDXP, CDKN1C, GMNN, MDM2, TAL1, SKP1, APP, DDB1, NKX3-1,
CDK9, CDC23, SPHK1, PIM2, CDC25B, CCNB1, LGMN, CDC16, ERCC2, SIK1, CDC20, BRD7, UBD, TFAP4, XPC, RPRM, IQGAP1, FBXO5, ERCC3, PKN2, BRINP2, TTC28, CDC25C, CUL9, IL10,
USP22, ANGEL2, CDKN1B, RB1, BRINP3, BORA, NEK11, USP2, CCDC8, NEK7, NEK6, ANAPC1, OBSL1, FBXW7, PIM3, CDCA2, ASAH2, PIN1, ANAPC10, PTPN3, SCRIB, ZNF268, ANAPC11, NHERF1, BIRC5,
TMEM8B, EIF4E, MCIDAS, THAP1, YWHAE, PRMT5, SDCBP, CKS2, FOXM1, ANAPC15, EIF4EBP1, RNF20, CDK2, HSF1, AURKA, ANAPC7, CUL7, BRINP1, DLGAP5, CAV2, ANAPC4, HECA, CCDC57, CKS1B, CYLD,
GBF1, PKMYT1, DYNLT3, HNRNPU, PRKCA, SIRT1
